microRNA set: ovary specific
Species: Homo sapiens
Database: miEAA, isomiRdb Tissue specific mature

microRNAs (21):
hsa-miR-12113 hsa-miR-12115 hsa-miR-12131 hsa-miR-3148 hsa-miR-3160-5p hsa-miR-3162-3p hsa-miR-371a-3p hsa-miR-372-3p hsa-miR-4284 hsa-miR-4297 hsa-miR-4418 hsa-miR-4443 hsa-miR-4685-5p hsa-miR-4735-3p hsa-miR-4745-5p hsa-miR-5011-3p hsa-miR-5591-5p hsa-miR-6790-3p hsa-miR-7158-5p hsa-miR-8075 hsa-miR-93-5p
